Organism: Arabidopsis thaliana
Source: Gene Ontology annotations
Aspect: biological process
Evidence codes: IDA direct assay; TAS traceable author statement

Genes annotated directly (2):
- ACX3 (acyl-CoA oxidase 3): acts upstream of or within, TAS PMID:15743450
- CYP703A2 (cytochrome P450, family 703, subfamily A, polypeptide 2): acts upstream of or within, IDA PMID:17496121

GO term: medium-chain fatty acid metabolic process
The chemical reactions and pathways involving a medium-chain fatty acid. A medium-chain fatty acid has an aliphatic tail containing 6 to 12 carbons.
Identifier: GO:0051791
Synonyms: medium chain fatty acid metabolic process; medium chain fatty acid metabolism; medium-chain fatty acid metabolism
Parent terms: is a fatty acid metabolic process
Child terms with annotated genes: medium-chain fatty acid biosynthetic process (1)
